very-low-density lipoprotein particle binding (GO:0034189)
Homo sapiens, miEAA, GO Annotations indirect mature

microRNAs (134):
- hsa-miR-4721
- hsa-miR-367-5p
- hsa-miR-1182
- hsa-miR-3152-5p
- hsa-miR-129-5p
- hsa-miR-8089
- hsa-miR-124-3p
- hsa-miR-548ad-5p
- hsa-miR-4700-5p
- hsa-miR-548bb-5p
- hsa-miR-373-5p
- hsa-miR-548i
- hsa-miR-5586-3p
- hsa-miR-372-5p
- hsa-miR-4667-5p
- hsa-miR-548c-5p
- hsa-miR-6825-5p
- hsa-miR-548h-5p
- hsa-miR-4686
- hsa-miR-548y
- hsa-miR-4659a-5p
- hsa-miR-6852-5p
- hsa-miR-500b-3p
- hsa-miR-6875-5p
- hsa-miR-561-3p
- hsa-miR-1303
- hsa-miR-607
- hsa-miR-193a-5p
- hsa-miR-2681-5p
- hsa-miR-3973
- hsa-miR-371a-5p
- hsa-miR-548am-5p
- hsa-miR-616-5p
- hsa-miR-100-3p
- hsa-miR-7107-5p
- hsa-miR-2355-3p
- hsa-miR-4695-5p
- hsa-miR-93-5p
- hsa-miR-215-5p
- hsa-miR-493-3p
- hsa-miR-676-3p
- hsa-miR-1249-5p
- hsa-miR-483-5p
- hsa-miR-6882-5p
- hsa-miR-548j-5p
- hsa-miR-4446-3p
- hsa-miR-1295b-5p
- hsa-miR-520h
- hsa-miR-3976
- hsa-miR-548d-5p
- hsa-miR-548ak
- hsa-miR-939-5p
- hsa-miR-548ab
- hsa-miR-548au-5p
- hsa-miR-6828-3p
- hsa-miR-548ar-5p
- hsa-miR-643
- hsa-miR-548ap-5p
- hsa-miR-6072
- hsa-miR-32-3p
- hsa-miR-5197-5p
- hsa-miR-650
- hsa-miR-3126-5p
- hsa-miR-548aq-5p
- hsa-miR-1279
- hsa-miR-34a-5p
- hsa-miR-6797-5p
- hsa-miR-1343-5p
- hsa-miR-4774-3p
- hsa-miR-6818-3p
- hsa-miR-7845-5p
- hsa-miR-4423-5p
- hsa-miR-548ay-5p
- hsa-miR-4776-3p
- hsa-miR-520g-3p
- hsa-miR-338-5p
- hsa-miR-6763-5p
- hsa-miR-409-5p
- hsa-miR-1208
- hsa-miR-376c-3p
- hsa-miR-744-3p
- hsa-miR-759
- hsa-miR-1304-3p
- hsa-miR-3174
- hsa-miR-4433a-5p
- hsa-miR-6758-5p
- hsa-miR-765
- hsa-miR-548o-5p
- hsa-miR-6856-5p
- hsa-miR-6864-5p
- hsa-miR-630
- hsa-miR-6515-5p
- hsa-miR-1305
- hsa-miR-17-5p
- hsa-miR-6873-5p
- hsa-miR-548a-5p
- hsa-miR-6760-3p
- hsa-miR-559
- hsa-miR-6501-5p
- hsa-miR-4659b-5p
- hsa-miR-1915-3p
- hsa-miR-3612
- hsa-miR-4646-3p
- hsa-miR-130b-3p
- hsa-miR-4433b-5p
- hsa-miR-6761-5p
- hsa-miR-4312
- hsa-miR-5680
- hsa-miR-3161
- hsa-miR-548ae-5p
- hsa-miR-5007-3p
- hsa-miR-548b-5p
- hsa-miR-548w
- hsa-miR-335-5p
- hsa-miR-6764-5p
- hsa-miR-548s
- hsa-miR-4656
- hsa-miR-3926
- hsa-miR-371b-5p
- hsa-miR-135a-5p
- hsa-miR-4280
- hsa-miR-548as-5p
- hsa-miR-5590-5p
- hsa-miR-7851-3p
- hsa-miR-192-5p
- hsa-miR-5189-3p
- hsa-miR-1912-3p
- hsa-miR-4802-5p
- hsa-miR-3150a-3p
- hsa-miR-767-3p
- hsa-miR-664a-3p
- hsa-miR-3175
- hsa-miR-7106-5p
- hsa-miR-6891-3p
